Signature: Prostate_Joesting05_37genes
Species: Homo sapiens
Database: GeneSigDB
Description: Table 1. Differentially expressed genes encoding extracellular proteins * Affymetrix probe identifier in the Human Genome U95A Array.† Positive values indicate increased expression in tumor stroma relative to normal stroma  whereas negative values indicate reduced expression in tumor stroma relative to normal stroma. ‡ Locus encodes both integral membrane and secreted protein isoforms.
Tissue: Prostate
Study organism: Human
Platform: affy_HG-U95A
Source paper: PMID 16288033, Table11

Genes (31):
IGFBP2, PSG4, CETP, CFHR1, ADAM12, CCL2, CHI3L1, WNT1, COL15A1, BGN, PLEKHG5, GPX7, TIMP3, PSG3, SFRP1, TGFBI, IL7, SERPINB2, FGF8, GAL, BDNF, TNN, TNFSF12, IGFBP5, BMP6,
PSG9, SECTM1, DKK1, ISG15, FBN2, CDSN
